Transcription factor: Notch2 (notch 2)
Species: Mus musculus
Database: TFLink, small- and large-scale evidence

Targets (5):
Gzmb Hes1 Notch3 Tcf3 Tcf7l1
